Disease: autosomal recessive spinocerebellar ataxia 16
Species: Mus musculus
Database: Alliance of Genome Resources disease annotations
Description: An autosomal recessive cerebellar ataxia that is characterized by truncal and limb ataxia resulting in gait instability and that has material basis in homozygous or compound heterozygous mutation in the STUB1 gene on chromosome 16p13.
Identifier: DOID:0080029
Synonyms: SCAR16
Parent terms: is a autosomal recessive cerebellar ataxia
Evidence codes: IEA electronic annotation; TAS traceable author statement

Associated genes (1):
- Stub1 (STIP1 homology and U-Box containing protein 1): implicated via orthology, IEA based on STUB1 (Hsa) | implicated, TAS (Stub1<tm1Cpat>) PMID:28593200
